# LISURIDE

Organism: Homo sapiens
Source: DGIdb

Targets (16):
- ADRA1A (adrenoceptor alpha 1A): inhibitor; GuideToPharmacology
- ADRA2A (adrenoceptor alpha 2A): inhibitor; GuideToPharmacology
- ADRA2B (adrenoceptor alpha 2B): inhibitor; GuideToPharmacology
- ADRA2C (adrenoceptor alpha 2C): inhibitor; GuideToPharmacology
- DRD1 (dopamine receptor D1): agonist; GuideToPharmacology, TEND, TdgClinicalTrial
- DRD2 (dopamine receptor D2): agonist; GuideToPharmacology, TEND, TTD, TdgClinicalTrial
- DRD3 (dopamine receptor D3): agonist; GuideToPharmacology
- DRD4 (dopamine receptor D4): agonist; GuideToPharmacology
- DRD5 (dopamine receptor D5): agonist; GuideToPharmacology
- HTR1A (5-hydroxytryptamine receptor 1A): agonist; GuideToPharmacology, TEND, TdgClinicalTrial
- HTR1B (5-hydroxytryptamine receptor 1B): agonist; GuideToPharmacology
- HTR1D (5-hydroxytryptamine receptor 1D): agonist; GuideToPharmacology
- HTR2A (5-hydroxytryptamine receptor 2A): agonist; GuideToPharmacology
- HTR2B (5-hydroxytryptamine receptor 2B): inhibitor; GuideToPharmacology
- HTR2C (5-hydroxytryptamine receptor 2C): agonist; GuideToPharmacology
- HTR6 (5-hydroxytryptamine receptor 6): agonist; GuideToPharmacology
